# GO0017156 calcium ion dependent exocytosis

Organism: Rattus norvegicus
Source: miEAA, miRWalk GO mature

microRNAs (12):
- rno-miR-24-3p
- rno-miR-29a-3p
- rno-miR-292-5p
- rno-miR-298-5p
- rno-miR-29c-3p
- rno-miR-30a-5p
- rno-miR-290
- rno-miR-497-5p
- rno-miR-29b-3p
- rno-miR-328a-3p
- rno-miR-30e-5p
- rno-miR-499-5p
